phospholipase C-activating endothelin receptor signaling pathway
Mus musculus, Gene Ontology annotations

A phospholipase C-activating receptor G protein-coupled receptor signaling pathway initiated by endothelin binding to its receptor on the surface of a target cell, and ending with the regulation of a downstream cellular process, e.g. transcription.

Identifier: GO:0160135
Parent terms: is a phospholipase C-activating G protein-coupled receptor signaling pathway; is a endothelin receptor signaling pathway
Aspect: biological process
Evidence codes: ISO sequence orthology

Genes annotated directly (1):
- Plcb4 (phospholipase C, beta 4): involved in, ISO
